# PMC10349856-41540 2023 294 MOESM1 ESM.pdf-7-JAK3 JAK3

Organism: Homo sapiens
Source: Enrichr library Rummagene kinases
Set type: gene sets mined from supplementary tables of open-access papers
Resource: https://rummagene.com/

Genes (17):
JUN, KLRC4-KLRK1, KLRK1, LBP, LCK, LCP2, LEFTY2, LTBP1, LY96, MAP2K1, MAP2K2, MAP2K3, MAP2K4, MAP2K6, MAP2K7, MAP3K1, MAP3K14

Study: PMC10349856
